negative regulation of D-glucose import across plasma membrane
Rattus norvegicus, Gene Ontology annotations

Any process that stops, prevents, or reduces the frequency, rate or extent of the import of the hexose monosaccharide glucose into a cell.

Identifier: GO:0046325
Synonyms: down regulation of glucose import; down-regulation of glucose import; downregulation of glucose import; negative regulation of glucose import; negative regulation of glucose uptake
Parent terms: is a negative regulation of D-glucose transmembrane transport; is a regulation of D-glucose import across plasma membrane
Regulates: negatively regulates D-glucose import across plasma membrane
Aspect: biological process
Evidence codes: IDA direct assay; IEA electronic annotation; IMP mutant phenotype; ISO sequence orthology; ISS sequence or structural similarity

Genes annotated directly (12):
- Ace (angiotensin I converting enzyme): involved in, IMP PMID:24184594
- Ahi1 (Abelson helper integration site 1): involved in, IMP PMID:20045148
- Appl2 (adaptor protein, phosphotyrosine interacting with PH domain and leucine zipper 2): involved in, ISS; IEA; ISO
- Cartpt (CART prepropeptide): involved in, IDA PMID:23318496
- Esr1 (estrogen receptor 1): involved in, IDA PMID:23871901
- Gdf1 (growth differentiation factor 1): involved in, IEA
- Grk2 (G protein-coupled receptor kinase 2): involved in, IMP PMID:26660861
- Lep (leptin): involved in, ISS; IEA; ISO
- Myc (MYC proto-oncogene, bHLH transcription factor): involved in, IMP PMID:22842522
- Pid1 (phosphotyrosine interaction domain containing 1): involved in, IEA; ISO
- Sirt6 (sirtuin 6): involved in, IEA; ISO
- Tnf (tumor necrosis factor): acts upstream of or within, ISO | involved in, IDA PMID:14764603; IEA

Genes annotated directly: acts upstream of or within, ISO (4):
Lmbrd1 Ostn Prkca Stxbp3

Genes annotated directly: involved in, ISO (6):
- Cers1 (ceramide synthase 1)
- Enpp1 (ectonucleotide pyrophosphatase/phosphodiesterase 1)
- Grb10 (growth factor receptor bound protein 10)
- Gsk3a (glycogen synthase kinase 3 alpha)
- Pea15 (proliferation and apoptosis adaptor protein 15)
- Upk3b (uroplakin 3B)
